sorbose reductase activity
Candida albicans SC5314, Gene Ontology annotations

Catalysis of the reaction: D-glucitol + NADP+ = L-sorbose + H+ + NADPH. The reaction may occur, to a minor extent, in the reverse direction.

Identifier: GO:0032115
Parent terms: is a oxidoreductase activity, acting on the CH-OH group of donors, NAD or NADP as acceptor
Aspect: molecular function
Evidence codes: IDA direct assay

Genes annotated directly (1):
- SOU1 (Sou1p): enables, IDA PMID:16134116
